Disease: spastic ataxia 3
Species: Homo sapiens
Database: Alliance of Genome Resources disease annotations
Description: A spastic ataxia that is characterized by cerebellar ataxia, spasticity, hyperreflexia, urinary urgency and dysarthria, has material basis in homozygous or compound heterozygous complex genomic rearrangements involving the MARS2 gene on chromosome 2q33.
Identifier: DOID:0050942
Synonyms: ARSAL; autosomal recessive spastic ataxia; Autosomal Recessive Spastic Ataxia With Leukoencephalopathy; spastic ataxia 3, autosomal recessive; SPAX3
Parent terms: is a autosomal recessive disease; is a spastic ataxia; is a hereditary spastic paraplegia; is a Leukoencephalopathies
Evidence codes: IAGP association of genotype and phenotype

Associated genes (1):
- MARS2 (methionyl-tRNA synthetase 2, mitochondrial): implicated, IAGP
